Transcription factor: MYC (MYC proto-oncogene, bHLH transcription factor)
Species: Homo sapiens
Database: TransmiR v3, literature

Activated microRNAs (29):
- hsa-mir-193a: HEK293FT, Luciferase reporter assay; PMID 32410663
- hsa-mir-92a: PMID 17943719, 19066217
- hsa-mir-223: colon cancer cells, ChIP; PMID 38105184
- hsa-mir-202: HEK-293T, Luciferase reporter assay; PMID 37342240
- hsa-mir-92-1: NB4, ChIP; PMID 31264378
- hsa-mir-425: A549, ChIP, Luciferase reporter assay; PMID 31632022
- hsa-mir-372: PMID 21059911
- hsa-mir-9-2: U251, ChIP, Luciferase reporter assay; PMID 26459601, 30795814
- hsa-mir-19b-1: neural stem cells, ChIP; NB4, ChIP; PMID 36918496, 31264378
- hsa-mir-373: feedback loop; PMID 21059911
- hsa-mir-20: NB4, ChIP; PMID 31264378
- hsa-mir-371a: PMID 21059911
- hsa-mir-371b: PMID 21059911
- hsa-mir-18a: neural stem cells, ChIP; PMID 17943719, 19066217, 36918496
- hsa-mir-141: HEK-293T, ChIP, Luciferase reporter assay; 5-8F;HNE2, Luciferase reporter assay; PMID 20053927, 28029649, 29559001, 30718276
- hsa-mir-9-1: HFL-1;MRC-5, ChIP; PMID 35122989
- hsa-mir-32: PMID 22431589
- hsa-mir-155: HEK-293T, ChIP; PMID 32680921
- hsa-mir-18b: PMID 23681229
- hsa-mir-18: NB4, ChIP; PMID 31264378
- hsa-mir-210: BGC-823;AGS, ChIP; PMID 34767926
- hsa-mir-21: HEK-293T, ChIP; PMID 33537096
- hsa-mir-484: U87;U251, ChIP; PMID 29480405
- hsa-mir-130a: feedback loop; PMID 23528537
- hsa-mir-7-1: PMID 20978205
- hsa-mir-9: PMID 20173740, 20173743
- hsa-mir-19b: PMID 17943719, 19066217, 20008931
- hsa-mir-92a-1: 97h;Huh7, Luciferase reporter assay; neural stem cells, ChIP; PMID 32917956, 36918496
- hsa-mir-19a: neural stem cells, ChIP; NB4, ChIP; PMID 17943719, 19066217, 20008931, 36918496, 31264378

Repressed microRNAs (53):
- hsa-mir-29c: HEK-293T, ChIP, Luciferase reporter assay; PMID 18066065, 34336814
- hsa-let-7a-2: feedback loop; PMID 21059911
- hsa-mir-34a: feedback loop; PMID 18066065, 19211792
- hsa-let-7d: PMID 19211792, 21903590
- hsa-mir-125b-1: PMID 23527180, 21059911
- hsa-mir-16: PMID 26383521, 24704828
- hsa-mir-3648: AGS;MKN45, ChIP, Luciferase reporter assay; PMID 36153370
- hsa-mir-16-1: PMID 19211792, 18066065
- hsa-mir-15: PMID 24704828
- hsa-mir-1929: HEK-293T, ChIP, Luciferase reporter assay; PMID 34057794
- hsa-mir-195: PMID 18066065
- hsa-mir-30d: feedback loop; PMID 18066065
- hsa-mir-196a-1: feedback loop; PMID 26180042
- hsa-mir-29b-2: feedback loop; SMMC7721;QGY7703, ChIP; PMID 18066065, 29119708
- hsa-mir-497: feedback loop; PMID 18066065
- hsa-mir-29: SMMC7721;QGY7703, ChIP; PMID 29119708
- hsa-let-7a-1: feedback loop; PMID 21903590
- hsa-mir-548m: PMID 24216476
- hsa-mir-200b: HEK-293T, ChIP, Luciferase reporter assay; MDA-MB-231, ChIP; PMID 34371139, 30324719
- hsa-mir-571: HCT116;U2OS, EMSA, ChIP; PMID 31431461
- hsa-mir-192: A549;H1975, ChIP, Luciferase reporter assay; PMID 33425490
- hsa-let-7f-1: feedback loop; PMID 21903590
- hsa-mir-567: MGC803;BGC823, ChIP, Luciferase reporter assay; PMID 31078520
- hsa-let-7e: feedback loop; PMID 19211792
- hsa-let-7: PMID 22388088
- hsa-mir-29b: PMID 22249264
- hsa-let-7f: PMID 19211792
- hsa-mir-222: PMID 26817819
- hsa-mir-184: feedback loop; PMID 27431728
- hsa-mir-29b-1: feedback loop; SMMC7721;QGY7703, ChIP; PMID 20564213, 26180082, 18066065, 29119708
- hsa-let-7a: PMID 19211792
- hsa-mir-20b: PMID 20878079
- hsa-mir-137: IGROV-1, ChIP; PMID 30166592
- hsa-mir-326: Huh7, ChIP, Luciferase reporter assay; PMID 31298047
- hsa-mir-100: PMID 21059911
- hsa-mir-29a: feedback loop; SMMC7721;QGY7703, ChIP; Panc-1;MIA PaCa-2, ChIP, Luciferase reporter assay; PMID 20564213, 18066065, 29119708, 31662451
- hsa-mir-27b: SW480, ChIP, Luciferase reporter assay; PMID 32104496
- hsa-let-7b: feedback loop; PMID 19211792
- hsa-mir-101: PMID 23529930
- hsa-let-7c: feedback loop; PMID 19211792
- hsa-mir-193b: 293A, ChIP, Luciferase reporter assay; PMID 32377743
- hsa-mir-122: Huh7, ChIP; PMID 24038073, 36033372
- hsa-mir-28: PMID 24843176
- hsa-mir-148a: feedback loop; PMID 27906180
- hsa-mir-30b: PMID 18066065
- hsa-mir-101-2: PMID 24002871
- hsa-mir-25: feedback loop; PMID 23028803
- hsa-mir-451: PMID 27825294
- hsa-mir-106b: feedback loop; PMID 20878079, 23028803
- hsa-mir-23b: PMID 19219026, 26771806
- hsa-mir-15a: feedback loop; PMID 18066065, 19211792
- hsa-let-7g: feedback loop; PMID 19211792
- hsa-let-7i: PMID 19211792

microRNAs reported both ways (17):
- hsa-mir-106a: PMID 17943719, 20878079
- hsa-mir-146a: human foreskin keratinocytes, ChIP, Luciferase reporter assay; PMID 18066065, 24550252, 29335520
- hsa-mir-150: K562;KCL-22, ChIP; WSU-NHL, Luciferase reporter assay; A549, ChIP; PMID 23079661, 30049824, 30213873, 31410206
- hsa-mir-17: feedback loop; neural stem cells, ChIP; PANC-1, ChIP; NB4, ChIP; PMID 17943719, 19066217, 20008931, 20643754, 20878079, 36918496, 34930894, 31264378
- hsa-mir-200c: CNE-2, ChIP, Luciferase reporter assay; PMID 28029649, 32179097
- hsa-mir-20a: feedback loop; neural stem cells, ChIP; U87;U251, ChIP; Bcap37, ChIP; PMID 17943719, 19066217, 20878079, 36918496, 29625108, 29125598
- hsa-mir-22: feedback loop; PMID 23303785, 18066065
- hsa-mir-221: feedback loop; PMID 26817819, 17943719
- hsa-mir-23a: HEK-293T, Luciferase reporter assay; PMID 19219026, 23649631, 25519956, 32680921
- hsa-mir-24-2: feedback loop; PMID 23649631, 25519956
- hsa-mir-26a: MCF-7;T47D, ChIP; BEL-7404, ChIP; PMID 18713946, 19197161, 21941025, 23529930, 26791235, 25691459, 30066905, 29653269
- hsa-mir-26a-1: feedback loop; PMID 23538750, 24140063
- hsa-mir-26a-2: feedback loop; BEL-7404, ChIP; PMID 23538750, 24140063, 29653269
- hsa-mir-26b: feedback loop; PMID 21941025, 23529930, 25691459
- hsa-mir-27a: LNCaP, ChIP; PMID 23649631, 25519956, 29415999
- hsa-mir-30a: feedback loop; HEK-293T, Luciferase reporter assay; PMID 25311243, 33880587
- hsa-mir-93: feedback loop; PANC-1, ChIP; PMID 20878079, 23028803, 34930894
